Organism: Homo sapiens
Source: Enrichr library BioPlex 2017
Set type: proteins that physically interact with the named protein or belong to its complex
Resource: http://bioplex.hms.harvard.edu/

Genes (38):
- ACAD9 (acyl-CoA dehydrogenase family member 9)
- ARL14EP (ARF like GTPase 14 effector protein)
- ATAD1 (ATPase family AAA domain containing 1)
- ATG9A (autophagy related 9A)
- CAV1 (caveolin 1)
- CLEC11A (C-type lectin domain containing 11A)
- DERL2 (derlin 2)
- ECSIT (ECSIT signaling integrator)
- EVI5L (ecotropic viral integration site 5 like)
- FUNDC2 (FUN14 domain containing 2)
- INTS4 (integrator complex subunit 4)
- INTS7 (integrator complex subunit 7)
- KIDINS220 (kinase D interacting substrate 220)
- LDAF1 (lipid droplet assembly factor 1)
- MCM9 (minichromosome maintenance 9 homologous recombination repair factor)
- MCUB (mitochondrial calcium uniporter dominant negative subunit beta)
- MCUR1 (mitochondrial calcium uniporter regulator 1)
- MFN1 (mitofusin 1)
- PEX19 (peroxisomal biogenesis factor 19)
- PJA1 (praja ring finger ubiquitin ligase 1)
- RBM14-RBM4 (RBM14-RBM4 readthrough)
- RPTOR (regulatory associated protein of MTOR complex 1)
- RRM2 (ribonucleotide reductase regulatory subunit M2)
- SARAF (store-operated calcium entry associated regulatory factor)
- SETDB1 (SET domain bifurcated histone lysine methyltransferase 1)
- SLC26A6 (solute carrier family 26 member 6)
- SQLE (squalene epoxidase)
- STOM (stomatin)
- TARBP1 (tRNA guanosine 2 -O-methyltransferase TARBP1)
- TIMM29 (translocase of inner mitochondrial membrane 29)
- TRO (trophinin)
- UBAC2 (UBA domain containing 2)
- UBB (ubiquitin B)
- VPS13A (vacuolar protein sorting 13 homolog A)
- VPS13C (vacuolar protein sorting 13 homolog C)
- VPS52 (VPS52 subunit of GARP complex)
- VRK2 (VRK serine/threonine kinase 2)
- XPR1 (xenotropic and polytropic retrovirus receptor 1)

Set: FAF2
